Organism: Caenorhabditis elegans
Source: WormEnrichr library GO Biological Process AutoRIF Predicted zscore
Set type: genes predicted for the term from their co-expression with genes already linked to it

Genes (200):
tdc-1, wrn-1, vps-26, Y37H2A.12, deps-1, Y43E12A.3, Y65A5A.2, egg-6, cpb-3, H04D03.2, uba-1, usp-4, cey-2, lotr-1, C16A11.3, asps-1, F45F2.10, gln-5, cdc-48.1, eif-2A, ZK616.5, memi-1, acs-13, npp-9, K05C4.4,
usp28, cbd-1, Y53C12A.11, mrp-4, zwl-1, gld-3, mlst-8, fbxa-197, cey-3, ife-3, plk-3, rga-3, klc-1, nefr-1, hpo-40, zif-1, npp-12, czw-1, F26G1.1, mspn-1, ima-2, T01C3.3, aka-1, pgl-2, cpg-1,
gldi-5, memi-2, csr-1, kca-1, C17G10.1, msh-6, pid-5, B0432.8, Y56A3A.16, mre-11, R06C7.2, egg-5, Y102A5C.5, mut-14, skr-17, let-99, pid-4, xnd-1, puf-11, ythc-2, snpc-1.2, oops-1, R07B7.2, rpn-2, sart-3,
prg-1, wdr-5.3, cpn-1, ptc-1, nos-1, such-1, chs-1, F25G6.9, C17H12.2, perm-1, T07C4.3, Y59A8B.21, rmh-1, ZK973.1, nemp-1, nish-1, mina-1, morc-1, T09F3.2, ufd-3, tbcd-1, F55A12.5, egg-4, qns-1, F52B5.2,
rpn-5, heri-1, K11H3.4, mex-5, marc-3, puf-5, npp-14, cgh-1, ima-1, gfat-2, wee-1.3, tcc-1, dgtr-1, ubxn-6, app-1, T21B10.3, C27D9.1, cec-10, memi-3, sqv-5, mip-2, egg-3, rpn-1, ztf-20, bath-15,
F55H2.7, C14B1.7, mut-7, F56C9.6, zipt-7.1, egg-2, ptr-2, M01F1.8, drp-1, mrp-7, letm-1, duo-1, R119.1, rnp-8, C27F2.7, R10H10.7, dro-1, tag-307, C16C8.12, C30G12.6, pgap-1, oma-2, R04D3.3, F54E12.2, M116.5,
T22D1.5, usip-1, wago-1, glp-1, herd-1, gyg-2, T05H10.1, ego-1, rme-2, syp-5, gla-3, vha-7, ints-2, him-3, ntl-2.2, rtel-1, elli-1, H05L14.2, sep-1, K12D12.5, cyp-31A2, zim-3, T23H2.3, mip-1, puf-3,
C09D4.4, puf-8, sdha-2, rev-3, smc-6, htp-3, sqv-1, zyg-11, K11H3.8, F44E7.4, rpl-11.1, chl-1, F33G12.3, acly-2, zyg-9, rpt-1, W06B4.1, hop-1, cdc-25.1, rad-54.L, mogs-1, duo-3, hrde-1, dna-2, wago-4

Gene list: mitochondrion organization (GO:0007005)
